GO term: L-ascorbic acid metabolic process
Species: Homo sapiens
Database: Gene Ontology annotations
Description: The chemical reactions and pathways involving L-ascorbic acid, (2R)-2-[(1S)-1,2-dihydroxyethyl]-4-hydroxy-5-oxo-2,5-dihydrofuran-3-olate; L-ascorbic acid is vitamin C and has co-factor and anti-oxidant activities in many species.
Identifier: GO:0019852
Synonyms: ascorbate metabolic process; ascorbate metabolism; L-ascorbic acid metabolism; vitamin C metabolic process; vitamin C metabolism
Parent terms: is a monosaccharide metabolic process; is a carboxylic acid metabolic process; is a lactone metabolic process
Aspect: biological process
Evidence codes: IBA biological aspect of ancestor; IDA direct assay; IEA electronic annotation; NAS non-traceable author statement; TAS traceable author statement

Genes annotated directly (7):
- SLC2A3 (solute carrier family 2 member 3): involved in, TAS
- SLC23A1 (solute carrier family 23 member 1): involved in, TAS
- CLSTN3 (calsyntenin 3): involved in, IDA PMID:34673103
- SLC2A1 (solute carrier family 2 member 1): involved in, TAS
- GSTO1 (glutathione S-transferase omega 1): involved in, IDA PMID:11511179; IBA; IEA
- GSTO2 (glutathione S-transferase omega 2): involved in, IDA PMID:15970797; IBA
- SLC23A2 (solute carrier family 23 member 2): involved in, NAS PMID:10556521; TAS; IEA
